developmental and epileptic encephalopathy 39
Rattus norvegicus, Alliance of Genome Resources disease annotations

A developmental and epileptic encephalopathy characterized by global developmental delay apparent in early infancy, early-onset seizures, hypotonia, poor motor function, and hypomyelination in the brain that has material basis in mutation in the SLC25A12 gene on chromosome 2q31.

Identifier: DOID:0080349
Synonyms: AGC1 deficiency; aspartate-glutamate carrier 1 deficiency; DEE39; early infantile epileptic encephalopathy 39; EIEE39; epileptic encephalopathy with global cerebral demyelination
Parent terms: is a early infantile epileptic encephalopathy; is a autosomal recessive disease; is a developmental and epileptic encephalopathy; is a mitochondrial metabolism disease; is a Hereditary Central Nervous System Demyelinating Diseases
Evidence codes: IEA electronic annotation

Associated genes (1):
- Slc25a12 (solute carrier family 25 member 12): implicated via orthology, IEA based on SLC25A12 (Hsa), Slc25a12 (Mmu)
